# Deptropine H1-Antihistamine Action

Organism: Homo sapiens
Source: SMPDB, Enrichment Map gene sets

Genes (8):
PLCB1, GNAQ, HRH1, GNG2, ITPR1, PRKCB, NFKB1, GNB1

Identifier: SMP0062883
